microRNA set: insulin receptor binding
Species: Homo sapiens
Database: miEAA, miRPathDB GO Molecular function mature

microRNAs (14):
hsa-miR-100-5p, hsa-miR-126-3p, hsa-miR-1277-5p, hsa-miR-143-3p, hsa-miR-190a-3p, hsa-miR-200b-3p, hsa-miR-200c-3p, hsa-miR-203a-3p, hsa-miR-221-3p, hsa-miR-223-5p, hsa-miR-3191-5p, hsa-miR-376c-3p, hsa-miR-429, hsa-miR-5011-5p
